hsa-miR-127-3p
Homo sapiens, ENCORI (starBase), predicted sites supported by Argonaute CLIP-seq

Targets (153):
AAK1, ABHD2, ABL2, ACO2, ACSL3, ADCY9, AJAP1, AKT1S1, AKT3, ALS2, ANO6, AQP3, ARHGAP35, ARID5B, ATP2A2, ATXN7L3, BASP1, BCAS3, BEX3, BRF1, BX470111.1, CALM3, CBX5, CCDC71L, CD320,
CDC42BPB, CDH1, CEPT1, CERK, CLN6, CMC4, CNN2, COTL1, CREB3L3, CREM, CRMP1, CUX1, CXCL11, CYB561D1, DCUN1D3, DPH2, DUSP1, EIF4A2, ELP1, EPB41L4A, EPOR, ERBIN, FBXO28, FBXW4, FHIP2B,
FJX1, FZD6, GATAD2B, GJA1, GLRA3, GNA12, GOLGA3, GPR107, GRK2, GSE1, HAND1, HIC2, HIPK1, ICAM3, IL6ST, ITGA3, ITGA6, KATNAL1, KCTD12, KHNYN, KIAA0232, KIF18B, KIF1A, KIF3A, KIF3B,
KLF3, KLF6, LIF, LRIG1, MAFK, MAL2, MAPKAPK3, MED28, MMS22L, MOB1B, MTSS2, MYCT1, MYDGF, NFIX, OTX1, PALM2AKAP2, PARD6G, PGAM5, PHACTR4, PITX1, PKN2, PLAUR, PLXNA2, POLR3A, PPP1R15B,
PPP4R3A, PRKAR2B, PSMB5, PSMD13, PTOV1, PTPA, PTPRF, PTPRU, PXMP4, PYGO2, RBPMS, RGMA, RIMS4, RIOX1, RSBN1, SCARF1, SEPTIN7, SERPINB9, SHISA5, SIKE1, SKP2, SLC25A4, SLC27A4, SLC7A1, SOX18,
SPTLC2, SRGAP1, STK35, STK38, TANC2, TBX2, TMEM127, TMEM132A, TRNP1, TSPYL1, TTC3, TWIST1, TXN2, UBE2G1, UPF1, URM1, UTP25, VAMP2, WDR4, WSB2, YEATS2, YKT6, YPEL5, YTHDF1, YWHAE,
ZBTB38, ZNF326, ZNF587
